Set: Abnormality of the antihelix
Species: Homo sapiens
Database: Enrichr library DisGeNET
Set type: genes associated with a disease
Resource: https://www.disgenet.org

Genes (13):
- FGFR3 (fibroblast growth factor receptor 3)
- PAX1 (paired box 1)
- EVC (EvC ciliary complex subunit 1)
- EVC2 (EvC ciliary complex subunit 2)
- TWIST1 (twist family bHLH transcription factor 1)
- FOXG1 (forkhead box G1)
- NSUN2 (NOP2/Sun RNA methyltransferase 2)
- EYA1 (EYA transcriptional coactivator and phosphatase 1)
- FGFR2 (fibroblast growth factor receptor 2)
- EFTUD2 (elongation factor Tu GTP binding domain containing 2)
- KAT6B (lysine acetyltransferase 6B)
- KCTD1 (potassium channel tetramerization domain containing 1)
- LIG4 (DNA ligase 4)
